Relations of Homo sapiens ZNF595 in curated interaction databases, through Pathway Commons

ZNF595 interacts with CUL3 (BioGRID) [PMID 35563538]; HNRNPL (BioGRID) [PMID 28611215]; JUNB (IntAct/BioGRID) [PMID 20195357]; KRTAP10-6 (IntAct/BioGRID) [PMID 32296183]; TRIM28 (IntAct/BioGRID) [PMID 28514442, 33961781].